# response to capsazepine

Organism: Mus musculus
Source: Gene Ontology annotations
Aspect: biological process
Evidence codes: IEA electronic annotation; ISO sequence orthology; ISS sequence or structural similarity

Any process that results in a change in state or activity of a cell or an organism (in terms of movement, secretion, enzyme production, gene expression, etc.) as a result of a capsazepine stimulus.

Genes annotated directly (1):
- Trpv1 (transient receptor potential cation channel, subfamily V, member 1): involved in, ISS; ISO; IEA

Identifier: GO:1901594
Parent terms: is a response to nitrogen compound; is a response to oxygen-containing compound
